mitochondrial outer membrane
Mus musculus, miEAA, miRPathDB GO Cellular component mature

microRNAs (1):
mmu-miR-653-5p
